Organism: Bos taurus
Source: Gene Ontology annotations
Aspect: molecular function
Evidence codes: IBA biological aspect of ancestor; IDA direct assay; IEA electronic annotation

Genes annotated directly (2):
- ARL6 (ADP ribosylation factor like GTPase 6): enables, IDA PMID:20603001
- DZIP1 (DAZ interacting zinc finger protein 1): enables, IBA; IEA

GO term: BBSome binding
Binding to a BBSome complex.
Identifier: GO:0062063
Parent terms: is a protein-containing complex binding
